Organism: Mus musculus
Source: TransmiR v3, ChIP-seq

Level 1: binding at a predicted promoter (2):
- mmu-mir-101c
- mmu-mir-6236

Transcription factor: Klf6 (Kruppel-like transcription factor 6)
